increased glycogen level
Mus musculus, Mouse Genome Informatics, Mammalian Phenotype annotations of single-gene genotypes

greater than the normal concentration of this readily converted carbohydrate reserve, found in most tissues of the body, especially liver and muscle

Identifier: MP:0005440
Parent terms: is a abnormal glycogen level
Child terms with annotated genes: increased liver glycogen level (35); increased brain glycogen level (5); increased kidney glycogen level (4); increased lung glycogen level (2); increased muscle glycogen level (22)

Genes whose perturbation gives this phenotype (7):
- Agl (amylo-1,6-glucosidase, 4-alpha-glucanotransferase): Agl<tm1Geno>/Agl<tm1Geno> PMID:25092169
- Dnajc15 (DnaJ heat shock protein family (Hsp40) member C15): Dnajc15<Gt(RRN226)Byg>/Dnajc15<Gt(RRN226)Byg> PMID:23530063
- Fstl1 (follistatin-like 1): Fstl1<tm1.1Ning>/Fstl1<tm1.1Ning> PMID:21482757
- Gbe1 (1,4-alpha-glucan branching enzyme 1): Gbe1<tm2Hoa>/Gbe1<tm2Hoa> PMID:26385640; Gbe1<tm2.1Hoa>/Gbe1<tm2.1Hoa> PMID:26385640
- Lpin1 (lipin 1): Lpin1<fld>/Lpin1<fld> PMID:17130489
- Man2c1 (mannosidase, alpha, class 2C, member 1): Man2c1<tm1.1Tbec>/Man2c1<tm1.1Tbec> PMID:24550399
- Nhlrc1 (NHL repeat containing 1): Nhlrc1<tm1(KOMP)Vlcg>/Nhlrc1<tm1(KOMP)Vlcg> PMID:20538597

Further genes annotated to more specific terms (50):
Afp, Lifr, H6pd, Mlxipl, Mirc36, Cthrc1, Gsk3a, Hprt1, Dhtkd1, Fgf21, Pygl, Eif2ak3, Stk40, Rcn3, Calr, Gyg1, Gnmt, Grb10, Slc37a4, Lepr, Hsd11b1, Mir92b, Lmod3, Lamp2, Ckm,
Cav1, G6pc1, Adra1b, Pfkm, Mss51, Epm2a, Fnip1, Cxadr, Pfkfb2, Atxn2, Crebbp, Pygm, Tub, Phka1, Pnpla7, Gaa, Scg5, Pnpla2, Aida, Gjb1, Ncoa3, Prkag2, Acacb, Phkb, Serac1
